Organism: Homo sapiens
Source: Enrichr library Rare Diseases AutoRIF Gene Lists
Set type: genes associated with a disease
Resource: https://amp.pharm.mssm.edu/geneshot/

Genes (123):
ITCH, DDHD2, EIF2B4, COPS2, PLP1, SLC25A40, RAB18, ABCD1, CDKL5, NUCLEOLIN, CSF1R, CACNA1A, TMEM126A, SCYL1, MT-ATP6, ERCC2, PCCA, SUMF1, AFG3L2, MCEE, PCCB, ITPA, SPG7, KIT, ANGPTL6,
SETX, TWNK, IGFBP3, RARS2, STH, AARS2, MTM1, RAN, SPINK1, ACO2, ANTXR1, MT-ND3, EIF2B5, MMUT, RHO, CBLC, MTO1, GAA, C3, CCDC88A, AUH, GFM2, SURF1, LAMP1, NAPB,
THY1, EPM2A, EIF2B3, HSPA5, HIBCH, MAPT, AIDA, CYP27A1, MPI, SLC52A3, CD68, MAL, MMAB, EIF2B2, PRKN, SIL1, MMACHC, SLC25A4, ATP1A3, ERCC8, MMAA, CROT, SACS, SEPSECS, MT-ND5,
POLG, EIF2B1, ZNHIT3, MT-ND6, MMADHC, TSEN54, PLA2G6, AAAS, GNAO1, CBLB, POMC, MGA, MTRFR, GALC, CASK, SERAC1, ACE, TRIO, BAX, KIF21A, NKX6-2, SNCA, KIF1A, SLC25A46, ERCC6,
HESX1, HMBS, SLC52A2, MCOLN1, SCN8A, PANK2, NODAL, HEXB, OPA1, POLR3A, MTPAP, C19orf12, ACO1, TPP1, PTGS1, AIF1, ERG, WWOX, DCTN1, PRPS1, DNM1L, ALPI, ATXN7

Set: Encephalopathy progressive optic atrophy
